Organism: Caenorhabditis elegans
Source: Alliance of Genome Resources disease annotations
Evidence codes: IEA electronic annotation

Associated genes (9):
- grd-1 (Ground-like domain-containing protein): marker via orthology, IEA based on IHH (Hsa)
- grd-11 (GRounDhog (hedgehog-like family)): marker via orthology, IEA based on IHH (Hsa)
- grd-2 (Ground-like domain-containing protein): marker via orthology, IEA based on IHH (Hsa)
- hog-1 (HintN domain-containing protein): marker via orthology, IEA based on IHH (Hsa)
- qua-1 (Protein qua-1): marker via orthology, IEA based on IHH (Hsa)
- wrt-1 (Warthog protein 1 N-product): marker via orthology, IEA based on IHH (Hsa)
- wrt-4 (Warthog protein 4 N-product): marker via orthology, IEA based on IHH (Hsa)
- wrt-7 (Warthog protein 1): marker via orthology, IEA based on IHH (Hsa)
- wrt-8 (Warthog protein 8 N-product): marker via orthology, IEA based on IHH (Hsa)

Disease: intestinal schistosomiasis
A schistosomiasis that involves parasitic infection of the intestine caused by Schistosoma mansoni, Schistosoma intercalatum or Schistosomiasis japonicum. The symptoms include fever, cough, abdominal pain, diarrhea, hepatosplenomegaly, colonic polyposis with bloody diarrhea and eosinophilia.
Identifier: DOID:0050597
Synonyms: intestinal schistosomiases
Parent terms: is a schistosomiasis; is a intestinal disease
